# Postnatal growth retardation

Organism: Homo sapiens
Source: Enrichr library DisGeNET
Set type: genes associated with a disease
Resource: https://www.disgenet.org

Genes (85):
ARID1B, ARG1, GUSB, CASK, ACTB, CHD7, DYM, TGDS, NBAS, RTEL1, PCNT, CDKN1C, SIX6, COG1, NALCN, SEMA3E, LMNA, MGAT2, PSPH, HYMAI, SNRPB, SLC4A1, SMOC1, RAB3GAP2, COLEC10,
PTEN, NAA10, PTPN11, MYH3, MECP2, MASP1, PLOD3, INSR, DHODH, BRIP1, MCTP2, HOXD13, FAM111A, RAB18, DCX, CTC1, KIF7, ATRX, PIEZO2, COLEC11, DMXL2, PALB2, EP300, CUL7, BLM,
ESCO2, SOX2, COQ7, KMT2D, ATP6V1A, MAP2K1, PYGL, SETBP1, LIG4, MCM4, B3GLCT, KCNJ6, ATP6V0A2, KDM6A, TBCE, VAC14, BUB1B, PNPLA8, FLNA, IARS1, FIG4, BRAF, SEC24D, DNAJC19, ERCC6,
CREBBP, MBD5, PCYT1A, EBP, CKAP2L, ATP6V1E1, NSUN2, ATR, PLAGL1, GM2A
